Hereditary neuropathy with liability to pressure palsy
Homo sapiens, Enrichr library Rare Diseases GeneRIF ARCHS4 Predictions

Set type: genes associated with a disease
Resource: https://www.ncbi.nlm.nih.gov/gene/about-generif

Genes (200):
GNAI2, ZNF185, HTRA1, NUCB1, PYGB, ITGA2, LMNA, AHNAK2, CAPN2, SFN, ADGRF4, HCK, NCF2, ACTN4, FGFBP1, FLII, PLAUR, BCL3, TNIP1, CAST, TINAGL1, CDH3, ITM2B, CDC42EP2, CLCA2,
JUP, PLEKHM1, SLCO4A1, KLK5, CTSA, NRG1, SERINC2, TMEM127, TECPR2, KRT17, GPR87, NIBAN1, PPP1R18, MICALL1, OGFR, ANXA8, FZD6, NECTIN1, PERP, ANXA11, UNC93B1, DSC3, STAT6, TAGLN2, TMBIM1,
PNLIPRP3, F3, LPCAT2, PPARD, EHBP1L1, FERMT1, LAMA3, LIMA1, GRN, TNFRSF1A, TNS4, IL13RA1, SACK1H, LAMP1, MOB3C, MAPK13, IGFL3, GJB5, SIRPA, SLC9A1, ITGAX, ADAM15, SRC, SPHK1, MYH9,
KRT5, MMP14, GJB2, RALB, ITGB6, EPHA2, SEMA4B, MISP, ABCD1, GALNT3, SBNO2, EHD1, PTHLH, MVP, MMP10, AREG, PLEKHG3, PACSIN2, FLNB, SERPINB5, KCTD11, SSH3, B3GNT3, VDR, INF2,
DSG3, ITGA3, TLR4, MYOF, EVPL, LILRB3, MST1R, CEBPB, PRKCD, IFNGR2, TP63, DSC2, TGFA, ANO6, LRP10, GJB3, DOCK5, PKP3, KRT6B, MGAT1, KLF5, KRT75, NIBAN2, SQOR, TRIM29,
IGF2R, SNX33, TNFAIP2, LRP5, EFHD2, ADAM8, PLEC, PLXNB2, TLR2, CD9, ACTN1, PLCB3, PLEK2, ITPR3, LAMB3, ANXA5, BCAR3, PYGL, MINK1, ELF4, ENDOD1, LIMK2, COL17A1, IRF6, SECTM1,
EMP1, DCBLD1, KRT14, TGFBR2, BMP1, TRIM25, LAMC2, CPA4, ZDHHC5, PXN, LGALS3BP, S100A16, PNPLA6, ALS2CL, AQP9, FAT2, CD44, TAX1BP3, S100A11, MALL, FRMD8, TMEM140, SDC1, NINJ1, CTSZ,
CHST15, TRIP10, TOR4A, CTNNA1, CD109, RNF19B, N4BP1, CNOT12, MEGF6, TBC1D2, CAPN1, PRNP, ARAP1, LAMA5, VASP, LAD1, KIAA0040, TMEM63B, PILRA, MYO1E, RHOC, ANXA8L1, CD151, ARHGEF11, RXRA
